NAD transmembrane transporter activity
Schizosaccharomyces pombe, Gene Ontology annotations

Enables the transfer of NAD from one side of a membrane to the other.

Identifier: GO:0051724
Synonyms: NAD (oxidized) transporter activity; NAD (reduced) transporter activity; NAD+ transporter activity; NADH transporter activity; nicotinamide adenine dinucleotide transmembrane transporter activity; oxidized NAD transporter activity
Parent terms: is a adenine nucleotide transmembrane transporter activity
Aspect: molecular function
Evidence codes: IBA biological aspect of ancestor

Genes annotated directly (1):
- yea6 (NAD+ transporter): enables, IBA
